Disease: lissencephaly spectrum disorder with complex brainstem malformation
Species: Homo sapiens
Database: GenCC gene-disease validity submissions
Identifier: MONDO:0100472

Genes (1):
- MACF1 (microtubule actin crosslinking factor 1): moderate (autosomal dominant, ClinGen) PMID:16815997 PMID:26526844
